Organism: Sus scrofa
Source: Gene Ontology annotations
Aspect: molecular function
Evidence codes: IBA biological aspect of ancestor

Genes annotated directly (2):
- GRM7: enables, IBA
- GRM8: enables, IBA

GO term: group III metabotropic glutamate receptor activity
A G protein-coupled receptor that is activated by L-AP-4 and inhibits adenylate cyclase activity.
Identifier: GO:0001642
Parent terms: is a adenylate cyclase inhibiting G protein-coupled glutamate receptor activity
